GOBP_EPITHELIAL_CELL_FATE_COMMITMENT
Mus musculus, MSigDB 2026.2.Mm, GO biological process

epithelial cell fate commitment

Exact source: GO:0072148

Members (17):
- Acvr1 (activin A receptor, type 1)
- Arx (aristaless related homeobox)
- Chrd (chordin)
- Dll1 (delta like canonical Notch ligand 1)
- Fgfr3 (fibroblast growth factor receptor 3)
- Flvcr2 (feline leukemia virus subgroup C cellular receptor 2)
- Gata4 (GATA binding protein 4)
- Hoxa13 (homeobox A13)
- Mir450b (microRNA 450b)
- Neurod1 (neurogenic differentiation 1)
- Nkx2-2 (NK2 homeobox 2)
- Nr2f2 (nuclear receptor subfamily 2, group F, member 2)
- Pdpn (podoplanin)
- Prox1 (prospero homeobox 1)
- Rara (retinoic acid receptor, alpha)
- Rbpj (recombination signal binding protein for immunoglobulin kappa J region)
- Sptbn4 (spectrin beta, non-erythrocytic 4)
